Relations of Homo sapiens RNF145 in MSigDB transcription factor motif sets, through Pathway Commons

RNF145 has its expression controlled by ATF2; JUN; LEF1; MEF2A; MYC; NFIL3; NR1H3; NR1H4; PAX5; RXRB; SP1; TFCP2.